nonphotosensitive trichothiodystrophy 7
Caenorhabditis elegans, Alliance of Genome Resources disease annotations

A nonphotosensitive trichothiodystrophy characterized by cysteine- and threonine-deficient hair that displays a diagnostic alternating light and dark 'tiger-tail' banding pattern under polarization microscopy, as well as ichthyosis that has material basis in homozygous or compound heterozygous mutation in the TARS1 gene on chromosome 5p13.3.

Identifier: DOID:0111870
Synonyms: TARS1-RELATED CONDITION; TTD7
Parent terms: is a autosomal recessive disease; is a nonphotosensitive trichothiodystrophy
Evidence codes: IEA electronic annotation

Associated genes (1):
- tars-1 (Threonine--tRNA ligase, cytoplasmic;threonine--tRNA ligase): implicated via orthology, IEA based on TARS1 (Hsa)
